Organism: Xenopus tropicalis
Source: Alliance of Genome Resources disease annotations
Evidence codes: IEA electronic annotation

Associated genes (1):
- cfap20 (cilia and flagella associated protein 20): implicated via orthology, IEA based on CFAP20 (Hsa)

Disease: retinitis pigmentosa 107
A retinitis pigmentosa that is charaterized by onset of RP ranging from the second decade to the sixth decade of life, with affected individuals experiencing night blindness, constriction of peripheral vision, and reduced visual acuity and that has material basis in homozygous or compound heterozygous mutation in the CFAP20 gene on chromosome 16q21.
Identifier: DOID:0051098
Parent terms: is a autosomal recessive disease; is a retinitis pigmentosa
